Organism: Homo sapiens
Source: Enrichr library Virus-Host PPI P-HIPSTer 2020
Set type: human proteins that interact, or are predicted to interact, with a virus or viral protein
Resource: http://phipster.org/

Genes (46):
BRCA1, ABCA6, CDK2, STAT3, ABCE1, CFTR, SUMO2, ABCA5, ABCC10, ABCG1, ABCB11, ABCA3, ABCA10, TERF2, GSK3B, CSNK2A1, TAP2, ABCG5, ABCC11, ATM, ABCA9, ABCF2, TK1, ABCA1, ABCC1,
GRB2, ABCA12, ESR1, UBC, TAP1, ABCC3, ABCC6, ABCA7, EZR, ABCC9, UBD, STAT1, RAD23B, ABCG8, VCP, MSH2, SRC, FN1, MSN, ABCA13, ABCF3

Set: Human adenovirus 67 pIVa2
